cell adhesion mediated by integrin
Sus scrofa, Gene Ontology annotations

The attachment of a cell, either to another cell or to an underlying substrate such as the extracellular matrix, via an integrin, a heterodimeric adhesion receptor formed by the non-covalent association of particular alpha and beta subunits.

Identifier: GO:0033627
Synonyms: cell adhesion mediated by integrin complex
Parent terms: is a cell adhesion
Child terms with annotated genes: cell-cell adhesion mediated by integrin (16)
Aspect: biological process
Evidence codes: IBA biological aspect of ancestor; IEA electronic annotation; ISS sequence or structural similarity

Genes annotated directly (2):
- ITGB1 (integrin subunit beta 1): involved in, IBA; IEA; ISS
- ITGB6 (integrin subunit beta 6): involved in, IBA; IEA; ISS

Genes annotated directly: involved in, IBA; IEA (4):
- EMILIN1 (elastin microfibril interfacer 1)
- ITGB2 (integrin subunit beta 2)
- MMRN1 (multimerin 1)
- VTN (vitronectin)

Genes annotated directly: involved in, IEA (12):
ADAM17 ADAM9 CCN3 FBN1 FYB2 ITGA11 ITGA2 ITGA5 ITGAL ITGAV ITGB3 SNED1

Genes annotated directly: involved in, IBA (4):
ITGB4 ITGB5 ITGB7 ITGBL1

Further genes annotated to more specific terms (11):
ERN1 ICAM1 ICAM2 ICAM3 ICAM4 ICAM5 ITGA2B ITGAD LOC100512920 PLPP3 VCAM1
